# KLF6 (KLF transcription factor 6) (part 5 of 5)

Organism: Homo sapiens
Source: GTRD 20.06
Method: at least one ChIP-seq meta-cluster of the factor in the promoter, -1000 to +100 bp from the transcription start site

Bound genes, continued:
SESN2, SESN3, SESTD1, SET, SETD1A, SETD1B, SETD3, SETD4, SETD5, SETD6, SETD9, SETDB1, SETDB2, SETX, SEZ6, SEZ6L2, SF1, SF3A1, SF3A2, SF3A3, SF3B1, SF3B2, SF3B3, SF3B4, SF3B6,
SFI1, SFMBT1, SFN, SFPQ, SFR1, SFRP4, SFRP5, SFSWAP, SFT2D1, SFT2D2, SFT2D3, SFTA2, SFXN1, SFXN2, SFXN3, SFXN4, SFXN5, SGCB, SGCE, SGF29, SGK1, SGK3, SGMS1, SGMS2, SGO1,
SGO2, SGPL1, SGPP1, SGSH, SGSM2, SGSM3, SGTA, SGTB, SH2B1, SH2B2, SH2B3, SH2D2A, SH2D3A, SH2D4A, SH2D5, SH2D6, SH2D7, SH3BGR, SH3BGRL, SH3BGRL2, SH3BGRL3, SH3BP2, SH3BP4, SH3BP5L, SH3D19,
SH3GL1, SH3GLB2, SH3KBP1, SH3PXD2A, SH3PXD2B, SH3RF1, SH3RF2, SH3TC1, SH3YL1, SHANK2, SHARPIN, SHB, SHBG, SHC1, SHC2, SHC4, SHCBP1, SHF, SHFL, SHH, SHISA4, SHISA5, SHKBP1, SHLD1, SHLD2,
SHLD3, SHMT1, SHMT2, SHOC2, SHPK, SHPRH, SHQ1, SIAE, SIAH1, SIAH2, SIDT2, SIGIRR, SIGLECL1, SIGMAR1, SIK2, SIK3, SIKE1, SIL1, SIM2, SIN3A, SIN3B, SINHCAF, SIPA1L1, SIPA1L3, SIRAL1,
SIRAL2, SIRLNT, SIRPA, SIRT1, SIRT2, SIRT3, SIRT4, SIRT6, SIRT7, SIVA1, SIX1, SIX2, SIX4, SIX5, SKA1, SKA2, SKA3, SKAP1, SKAP2, SKI, SKIC2, SKIC3, SKIC8, SKIDA1, SKIL,
SKOR1-AS1, SKP1, SKP2, SLAIN1, SLAIN2, SLAMF8, SLBP, SLC10A3, SLC10A7, SLC11A2, SLC12A1, SLC12A2, SLC12A2-DT, SLC12A4, SLC12A5, SLC12A5-AS1, SLC12A6, SLC12A7, SLC12A8, SLC12A9, SLC12A9-AS1, SLC13A3, SLC13A5, SLC15A3, SLC15A4,
SLC16A1, SLC16A10, SLC16A13, SLC16A2, SLC16A3, SLC16A5, SLC16A6, SLC17A2, SLC17A5, SLC17A6, SLC17A9, SLC18B1, SLC19A1, SLC19A2, SLC1A1, SLC1A4, SLC1A5, SLC20A1, SLC20A2, SLC22A13, SLC22A15, SLC22A23, SLC22A3, SLC22A31, SLC22A4,
SLC22A5, SLC22A9, SLC23A1, SLC23A2, SLC24A1, SLC25A1, SLC25A10, SLC25A11, SLC25A12, SLC25A13, SLC25A14, SLC25A15, SLC25A16, SLC25A17, SLC25A18, SLC25A19, SLC25A20, SLC25A22, SLC25A23, SLC25A24, SLC25A25, SLC25A26, SLC25A28, SLC25A3, SLC25A30,
SLC25A32, SLC25A35, SLC25A36, SLC25A37, SLC25A39, SLC25A4, SLC25A40, SLC25A42, SLC25A43, SLC25A44, SLC25A45, SLC25A46, SLC25A48, SLC25A5, SLC25A5-AS1, SLC25A51, SLC25A6, SLC26A11, SLC26A6, SLC27A1, SLC27A2, SLC27A3, SLC27A4, SLC27A5, SLC28A2-AS1,
SLC29A1, SLC29A3, SLC2A1, SLC2A1-DT, SLC2A10, SLC2A11, SLC2A13, SLC2A3, SLC2A4, SLC2A4RG, SLC2A6, SLC2A8, SLC2A9, SLC2A9-AS1, SLC30A1, SLC30A2, SLC30A3, SLC30A5, SLC30A6, SLC30A6-DT, SLC30A7, SLC30A9, SLC31A1, SLC31A2, SLC33A1,
SLC33A2, SLC34A1, SLC34A2, SLC35A1, SLC35A2, SLC35A3, SLC35A4, SLC35A5, SLC35B1, SLC35B2, SLC35B3, SLC35B4, SLC35C1, SLC35D1, SLC35D2, SLC35D4, SLC35E1, SLC35E2B, SLC35E4, SLC35F2, SLC35F5, SLC35F6, SLC35G2, SLC35H1, SLC36A1,
SLC36A4, SLC37A1, SLC37A2, SLC37A3, SLC37A4, SLC38A1, SLC38A10, SLC38A11, SLC38A12, SLC38A2, SLC38A2-AS1, SLC38A3, SLC38A4-AS1, SLC38A6, SLC38A7, SLC38A9, SLC39A1, SLC39A10, SLC39A11, SLC39A13, SLC39A14, SLC39A3, SLC39A4, SLC39A6, SLC39A7,
SLC39A8, SLC39A9, SLC3A2, SLC41A2, SLC41A3, SLC41A3-AS1, SLC43A1, SLC43A2, SLC44A1, SLC44A2, SLC44A3, SLC44A3-AS1, SLC44A4, SLC45A4, SLC46A3, SLC47A1, SLC48A1, SLC49A3, SLC49A4, SLC4A11, SLC4A1AP, SLC4A2, SLC4A7, SLC50A1, SLC51A,
SLC51B, SLC52A2, SLC52A3, SLC5A2, SLC5A3, SLC5A4-AS1, SLC5A6, SLC60A1, SLC60A2, SLC60A2-DT, SLC61A1, SLC66A1, SLC66A1LP, SLC66A2, SLC66A3, SLC67A1, SLC67A2, SLC6A11, SLC6A12, SLC6A13, SLC6A15, SLC6A4, SLC6A6, SLC6A8, SLC6A9,
SLC71A1, SLC71A2, SLC71A3P, SLC75A1, SLC7A11, SLC7A5, SLC7A5P1, SLC7A6, SLC7A6OS, SLC7A7, SLC8A2, SLC8B1, SLC9A1, SLC9A3-OT1, SLC9A5, SLC9A8, SLC9B1, SLC9D1, SLCO3A1, SLCO4A1, SLCO4A1-AS1, SLF1, SLF2, SLFN5, SLIRP,
SLIRP-OT1, SLK, SLMAP, SLTM, SLU7, SLX4, SLX9, SMAD1, SMAD2, SMAD3, SMAD3-AS1, SMAD4, SMAD5, SMAD6, SMAD7, SMAGP, SMAP1, SMARCA1, SMARCA2, SMARCA4, SMARCA5, SMARCAD1, SMARCAD1-DT, SMARCAL1, SMARCB1,
SMARCC1, SMARCC2, SMARCD1, SMARCD2, SMARCD3, SMARCE1, SMC1A, SMC1B, SMC2, SMC3, SMC4, SMC5, SMC6, SMCHD1, SMCO4, SMCR8, SMDT1, SMG1, SMG1P1, SMG1P3, SMG1P5, SMG5, SMG6, SMG7, SMG7-AS1,
SMG8, SMG9, SMIM1, SMIM10, SMIM12, SMIM13, SMIM14, SMIM14-DT, SMIM15, SMIM19, SMIM2-AS1, SMIM20, SMIM26, SMIM29, SMIM30, SMIM36, SMIM5, SMIM7, SMLR1, SMNDC1, SMO, SMOC1, SMOX, SMPD1, SMPD3,
SMPD4, SMPD4BP, SMPDL3A, SMS, SMTN, SMU1, SMURF2, SMYD2, SMYD3, SMYD4, SMYD5, SNAI1, SNAI2, SNAI3-AS1, SNAP23, SNAP25, SNAP25-AS1, SNAP29, SNAP47, SNAPC1, SNAPC2, SNAPC3, SNAPC4, SNAPC5, SNCA,
SNCG, SND1, SNF8, SNHG1, SNHG10, SNHG11, SNHG12, SNHG15, SNHG16, SNHG17, SNHG19, SNHG20, SNHG21, SNHG25, SNHG28, SNHG29, SNHG3, SNHG31, SNHG32, SNHG33, SNHG4, SNHG5, SNHG7, SNHG8, SNIP1,
SNORA13, SNORA14B, SNORA16A, SNORA21, SNORA24, SNORA24B, SNORA26, SNORA50C, SNORA57, SNORA61, SNORA73A, SNORA73B, SNORA75, SNORA78, SNORA80B, SNORA84, SNORA9, SNORC, SNORD101, SNORD104, SNORD114-28, SNORD118, SNORD12B, SNORD12C, SNORD13,
SNORD15A, SNORD25, SNORD26, SNORD27, SNORD28, SNORD42B, SNORD43, SNORD45C, SNORD46, SNORD48, SNORD49A, SNORD52, SNORD54, SNORD55, SNORD58A, SNORD58B, SNORD59A, SNORD60, SNORD70, SNORD84, SNORD95, SNPH, SNRK, SNRNP200, SNRNP25,
SNRNP27, SNRNP35, SNRNP40, SNRNP70, SNRPA, SNRPA1, SNRPA1-DT, SNRPB, SNRPB2, SNRPC, SNRPD1, SNRPD2, SNRPD3, SNRPE, SNRPF, SNRPF-DT, SNRPG, SNRPN, SNTA1, SNTB1, SNTB2, SNTG1, SNU13, SNUPN, SNURF,
SNX1, SNX10, SNX10-AS1, SNX11, SNX12, SNX13, SNX15, SNX16, SNX17, SNX18, SNX2, SNX21, SNX22, SNX24, SNX25, SNX25P1, SNX27, SNX29, SNX3, SNX30, SNX30-DT, SNX33, SNX5, SNX6, SNX7,
SNX8, SNX9, SOAT1, SOBP, SOCS1, SOCS2, SOCS2-AS1, SOCS4, SOCS5, SOCS6, SOCS7, SOD1, SOD2, SOD3, SON, SORBS1, SORBS2, SORBS3, SORD, SORD2P, SORL1, SORL1-AS1, SORT1, SOS1, SOS2,
SOWAHC, SOX12, SOX13, SOX18, SOX2-OT, SOX21, SOX21-AS1, SOX6, SOX9, SOX9-AS1, SP1, SP100, SP110, SP140L, SP2, SP3, SP4, SP5, SP6, SP7, SP8, SP9, SPA17, SPACA5, SPACA6,
SPACA9, SPAG1, SPAG16, SPAG4, SPAG5, SPAG7, SPAG8, SPAG9, SPARC, SPART, SPART-AS1, SPAST, SPATA1, SPATA12, SPATA13, SPATA17, SPATA18, SPATA2, SPATA20, SPATA24, SPATA2L, SPATA33, SPATA4, SPATA6, SPATA6L,
SPATS2L, SPC24, SPCS1, SPCS2, SPCS3, SPDL1, SPECC1, SPECC1L, SPECC1L-ADORA2A, SPEG, SPEN, SPEN-AS1, SPESP1, SPG11, SPG21, SPHK1, SPHK2, SPICE1, SPICP4, SPIDR, SPIN1, SPIN2B, SPIN3, SPIN4, SPINDOC,
SPINT1, SPINT1-AS1, SPINT2, SPIRE1, SPIRE2, SPMIP4, SPMIP6, SPNS1, SPNS3, SPON2, SPOP, SPOPL, SPOUT1, SPPL2A, SPPL2B, SPPL3, SPRED1, SPRED2, SPRING1, SPRTN, SPRY1, SPRY2, SPRY4, SPRYD4, SPRYD7,
SPSB1, SPTAN1, SPTB, SPTBN1, SPTBN4, SPTLC1, SPTLC2, SPTY2D1, SQLE, SQLE-DT, SQOR, SQSTM1, SRA1, SRARP, SRC, SRCAP, SRCAP-AS1, SRCIN1, SRD5A1, SRD5A3, SRD5A3-AS1, SREBF1, SREBF2, SREK1, SREK1IP1,
SRF, SRFBP1, SRGAP1, SRGAP3, SRI, SRM, SRP14, SRP14-DT, SRP19, SRP54, SRP68, SRP72, SRP72P2, SRP9, SRPK1, SRPK2, SRPRA, SRPRB, SRR, SRRD, SRRM1, SRRM2, SRRM2-AS1, SRRM3, SRRM5,
SRSF1, SRSF10, SRSF11, SRSF2, SRSF3, SRSF4, SRSF5, SRSF6, SRSF7, SRSF8, SRSF9, SRXN1, SS18, SS18L1, SS18L2, SSB, SSBP1, SSBP2, SSBP3, SSBP4, SSC4D, SSH2, SSH3, SSNA1, SSR1,
SSR2, SSR3, SSR4, SSRP1, SSTR5, SSTR5-AS1, SSU72, SSU72-AS1, SSUH2, SSX2IP, ST13, ST20-MTHFS, ST3GAL1, ST3GAL2, ST3GAL3, ST3GAL4, ST3GAL6, ST6GAL1, ST6GALNAC1, ST6GALNAC2, ST6GALNAC6, ST7-AS1, ST7-OT4, ST7L, STAC,
STAG1, STAG1-DT, STAG2, STAG3, STAG3L3, STAG3L4, STAG3L5P, STAM, STAM-DT, STAM2, STAMBP, STAMBPL1, STAP2, STAR, STARD10, STARD13, STARD3, STARD3NL, STARD4, STARD4-AS1, STARD5, STARD6, STARD7, STARD8, STARD9,
STAT1, STAT2, STAT3, STAT4-AS1, STAT5B, STAT6, STAU1, STAU2, STC2, STEAP1, STEAP1B-AS1, STEAP2, STEAP2-AS1, STEAP3, STEEP1, STIL, STIM1, STIM2, STIM2-AS1, STIMATE, STIMATE-MUSTN1, STING1, STIP1, STK11, STK11IP,
STK16, STK17A, STK17B, STK24, STK25, STK26, STK3, STK31, STK32C, STK35, STK36, STK38, STK38L, STK39, STK4, STK4-DT, STK40, STKLD1, STMN1, STMN3, STMP1, STN1, STOM, STOML1, STOML2,
STON2, STOX1, STPG1, STPG2, STPG4, STRA6, STRADA, STRADB, STRAP, STRIP1, STRN, STRN3, STRN4, STT3A, STT3A-AS1, STT3B, STUB1, STUB1-DT, STX10, STX11, STX12, STX16, STX16-NPEPL1, STX18, STX18-AS1,
STX1B, STX2, STX3, STX4, STX5, STX5-DT, STX6, STX7, STX8, STXBP1, STXBP2, STXBP3, STXBP4, STXBP5, STXBP5-AS1, STXBP5L, STYK1, STYX, STYXL1, SUB1, SUCLG1, SUCLG2-DT, SUCO, SUDS3, SUFU,
SUGCT, SUGP1, SUGP2, SUGT1, SUGT1-DT, SUGT1P3, SUGT1P4-STRA6LP, SUGT1P4-STRA6LP-CCDC180, SULF2, SULT1A1, SULT1C2, SULT2A1, SULT6B1, SUMF2, SUMO1, SUMO2, SUMO3, SUN1, SUN2, SUN3, SUOX, SUPT16H, SUPT20H, SUPT3H, SUPT4H1,
SUPT5H, SUPT6H, SUPT7L, SURF1, SURF2, SURF4, SURF6, SUSD1, SUSD4, SUSD6, SUV39H1, SUV39H2, SUZ12, SVBP, SVIL, SVIL-AS1, SVIP, SVOP, SWAP70, SWI5, SWSAP1, SWT1, SYAP1, SYBU, SYCE3,
SYCP2, SYDE2, SYF2, SYMPK, SYN1, SYN3, SYNCRIP, SYNDIG1L, SYNE1, SYNE2, SYNE3-AS1, SYNE4, SYNGAP1, SYNGR2, SYNGR3, SYNGR4, SYNJ1, SYNJ2, SYNJ2BP, SYNJ2BP-COX16, SYNM, SYNPO, SYNRG, SYP, SYPL1,
SYPL2, SYS1, SYS1-DBNDD2, SYT1, SYT11, SYT12, SYT14, SYT17, SYT4, SYT5, SYT7, SYT8, SYTL1, SYTL2, SYTL3, SYTL5, SYVN1, SZRD1, SZT2, TAB1, TAB2, TAB3, TACC1, TACC2, TACC3,
TACO1, TACR1-AS1, TADA2A, TADA2B, TADA3, TAF1, TAF10, TAF11, TAF12, TAF13, TAF1A, TAF1A-AS1, TAF1B, TAF1C, TAF1D, TAF2, TAF3, TAF4, TAF4B, TAF5, TAF5L, TAF6, TAF6L, TAF7, TAF8,
TAF9, TAFA2, TAFA4, TAFA5, TAFAZZIN, TAGLN2, TALDO1, TAMM41, TANC1, TANGO2, TANK, TAOK1, TAOK2, TAOK3, TAP1, TAP2, TAPBP, TAPBPL, TAPT1, TAPT1-AS1, TARBP2, TARDBP, TARS1, TARS2, TARS3,
TAS1R1, TASOR, TASOR2, TATDN1, TATDN2, TATDN3, TAX1BP1, TAX1BP1-AS1, TAX1BP3, TBC1D1, TBC1D10B, TBC1D12, TBC1D13, TBC1D14, TBC1D15, TBC1D16, TBC1D17, TBC1D19, TBC1D2, TBC1D20, TBC1D22A, TBC1D22B, TBC1D23, TBC1D24, TBC1D25,
TBC1D2B, TBC1D31, TBC1D32, TBC1D5, TBC1D8, TBC1D8-AS1, TBC1D9, TBC1D9B, TBCA, TBCB, TBCC, TBCCD1, TBCD, TBCEL, TBCK, TBK1, TBKBP1, TBL1X, TBL1XR1, TBL2, TBL3, TBP, TBPL1, TBX10, TBX2,
TBX3, TBX6, TBXA2R, TBXAS1, TC2N, TCAIM, TCAM1P, TCEA1, TCEA2, TCEAL8, TCEANC, TCEANC2, TCERG1, TCF12, TCF19, TCF25, TCF3, TCF4, TCF7, TCF7L2, TCFL5, TCHP, TCIM, TCIRG1, TCN2,
TCOF1, TCP1, TCP11L1, TCP11L2, TCTA, TCTN1, TCTN2, TDG, TDP1, TDP2, TDRD10, TDRD7, TDRKH, TDRKH-AS1, TDRP, TEAD1, TEAD3, TEAD4, TEC, TECPR1, TECPR2, TECR, TEDC1, TEDC2, TEF,
TEFM, TEKT2, TEKT3, TELO2, Telomerase-vert, TEN1, TEN1-CDK3, TENM3, TENT2, TENT4B, TENT5A, TENT5B, TENT5C, TENT5C-DT, TEP1, TEPSIN, TERC, TERF1, TERF2, TERLR1, TESC, TESK1, TESK2, TESMIN, TET1,
TET2, TEX10, TEX14, TEX14BP, TEX19, TEX2, TEX22, TEX261, TEX264, TEX38, TEX55, TEX9, TF, TFAM, TFAP2A, TFAP2C, TFB1M, TFB2M, TFCP2, TFCP2L1, TFDP1, TFDP2, TFE3, TFEB, TFF2,
TFG, TFIP11, TFIP11-DT, TFPI, TFPI2, TFR2, TFRC, TGDS, TGFA, TGFB1, TGFB1I1, TGFB2, TGFBI, TGFBR1, TGFBR2, TGFBR3L, TGFBRAP1, TGIF1, TGIF2, TGIF2-RAB5IF, TGM2, TGM4, TGOLN2, TGS1, THADA,
THAP1, THAP11, THAP12, THAP2, THAP3, THAP4, THAP5, THAP6, THAP7, THAP7-AS1, THAP8, THAP9, THAP9-AS1, THBD, THBS1, THBS3, THEM4, THEM6, THG1L, THNSL1, THOC1, THOC3, THOC5, THOC6, THOC7,
THOP1, THRA, THRAP3, THRB, THSD1, THSD4, THSD7A, THTPA, THUMPD1, THUMPD2, THUMPD3, THUMPD3-AS1, THYN1, TIA1, TIAL1, TICAM1, TICAM2, TICRR, TIFA, TIGAR, TIGD1, TIGD2, TIGD3, TIGD4, TIGD5,
TIGD6, TIGD7, TIMCC, TIMELESS, TIMM10, TIMM10B, TIMM13, TIMM17A, TIMM17B, TIMM21, TIMM22, TIMM23, TIMM23B, TIMM29, TIMM44, TIMM50, TIMM8A, TIMM8B, TIMM9, TIMMDC1, TIMP1, TIMP2, TIMP3, TINAGL1, TINF2,
TIPARP, TIPE1, TIPIN, TIPRL, TIRAP, TIRAP-AS1, TJAP1, TJP1, TJP2, TJP3, TK1, TK2, TKFC, TKT, TLCD1, TLCD2, TLCD3A, TLCD3B, TLCD4, TLCD4-RWDD3, TLCD5, TLE1, TLE1-DT, TLE2, TLE3,
TLE5, TLE6, TLK1, TLK2, TLL1, TLL2, TLN1, TLN2, TLNRD1, TLR5, TM2D1, TM2D2, TM2D3, TM4SF1, TM4SF1-AS1, TM4SF19, TM4SF19-AS1, TM4SF5, TM6SF1, TM7SF2, TM7SF3, TM9SF1, TM9SF4, TMA16, TMA7,
TMA7B, TMBIM1, TMBIM4, TMBIM6, TMC4, TMC6, TMC7, TMC8, TMCC1, TMCC1-DT, TMCC3, TMCO1, TMCO6, TMED1, TMED10, TMED2, TMED4, TMED5, TMED6, TMED7, TMED7-TICAM2, TMED9, TMEM101, TMEM102, TMEM105,
TMEM106A, TMEM106B, TMEM106C, TMEM11, TMEM11-DT, TMEM116, TMEM120A, TMEM120B, TMEM121, TMEM123, TMEM123-DT, TMEM126A, TMEM126B, TMEM127, TMEM128, TMEM129, TMEM131, TMEM131L, TMEM132A, TMEM134, TMEM138, TMEM139, TMEM140, TMEM141, TMEM143,
TMEM144, TMEM147, TMEM147-AS1, TMEM14A, TMEM14B, TMEM14B-DT, TMEM14C, TMEM150A, TMEM150B, TMEM154, TMEM156, TMEM158, TMEM161A, TMEM163, TMEM164, TMEM165, TMEM167A, TMEM167B, TMEM167B-DT, TMEM168, TMEM169, TMEM170A, TMEM170B, TMEM175, TMEM177,
TMEM178B, TMEM179, TMEM179B, TMEM18, TMEM18-DT, TMEM181, TMEM182, TMEM183A, TMEM184A, TMEM184B, TMEM184C, TMEM185A, TMEM185B, TMEM186, TMEM187, TMEM191A, TMEM192, TMEM198, TMEM198B, TMEM200A, TMEM200B, TMEM201, TMEM203, TMEM205, TMEM208,
TMEM212, TMEM214, TMEM216, TMEM217, TMEM218, TMEM219, TMEM222, TMEM223, TMEM229B, TMEM230, TMEM232, TMEM234, TMEM237, TMEM238, TMEM242, TMEM243, TMEM248, TMEM25, TMEM250, TMEM253, TMEM254, TMEM256, TMEM259, TMEM260, TMEM263,
TMEM263-DT, TMEM266, TMEM267, TMEM268, TMEM273, TMEM274P, TMEM30A-DT, TMEM33, TMEM35B, TMEM37, TMEM38B, TMEM39A, TMEM39B, TMEM41A, TMEM41B, TMEM42, TMEM43, TMEM44, TMEM45A, TMEM45B, TMEM50A, TMEM50B, TMEM51, TMEM51-AS1, TMEM52,
TMEM53, TMEM54, TMEM59, TMEM60, TMEM62, TMEM63A, TMEM63B, TMEM64, TMEM67, TMEM68, TMEM69, TMEM70, TMEM74B, TMEM79, TMEM80, TMEM82, TMEM87A, TMEM87B, TMEM8B, TMEM9, TMEM91, TMEM92, TMEM94, TMEM9B, TMF1,
TMLHE, TMPO, TMPO-AS1, TMPOP2, TMPPE, TMPRSS13, TMPRSS3, TMPRSS4, TMPRSS9, TMSB10, TMSB15B, TMSB4X, TMTC2, TMTC4, TMUB1, TMUB2, TMX1, TMX2, TMX2-CTNND1, TMX3, TMX4, TNC, TNFAIP1, TNFAIP2, TNFAIP3,
TNFAIP8, TNFRSF10A, TNFRSF10A-DT, TNFRSF10B, TNFRSF10D, TNFRSF12A, TNFRSF19, TNFRSF1A, TNFRSF21, TNFRSF25, TNFRSF9, TNFSF10, TNFSF13, TNFSF4, TNFSF9, TNIK, TNIP1, TNIP2, TNK1, TNK2, TNKS, TNKS2, TNKS2-DT, TNNC1, TNNC2,
TNNI3, TNNT1, TNPO1, TNPO2, TNPO3, TNRC18, TNRC6A, TNRC6B, TNRC6C, TNRC6C-AS1, TNS1, TNS2, TNS2-AS1, TNS3, TNS4, TOB1, TOB1-AS1, TOB2, TOE1, TOGARAM1, TOGARAM2, TOLLIP, TOLLIP-DT, TOM1L2, TOMM20,
TOMM22, TOMM34, TOMM40, TOMM40L, TOMM5, TOMM6, TOMM7, TOMM70, TONSL, TOP1, TOP1MT, TOP2A, TOP2B, TOP3A, TOP3B, TOP6BL, TOPBP1, TOPORS, TOR1A, TOR1AIP1, TOR1AIP2, TOR1B, TOR2A, TOR3A, TOR4A,
TOX2, TOX3, TOX4, TP53, TP53BP1, TP53BP2, TP53I13, TP53I3, TP53INP1, TP53INP2, TP53TG1, TP53TG5, TPCN1, TPCN2, TPD52, TPD52L1, TPD52L2, TPGS1, TPGS2, TPH2, TPI1, TPI1P2, TPK1, TPM1, TPM3,
TPM3P9, TPM4, TPMT, TPP1, TPP2, TPPP, TPR, TPRA1, TPRG1L, TPRKB, TPRN, TPST1, TPST2, TPT1, TPX2, TRA2A, TRA2B, TRABD, TRABD-AS1, TRABD2B, TRADD, TRAF1, TRAF2, TRAF3IP2, TRAF3IP2-AS1,
TRAF4, TRAF6, TRAF7, TRAFD1, TRAIP, TRAK1, TRAK2, TRAM1, TRAM2, TRAM2-AS1, TRAP1, TRAPPC1, TRAPPC10, TRAPPC11, TRAPPC12, TRAPPC13, TRAPPC14, TRAPPC2, TRAPPC2L, TRAPPC3, TRAPPC4, TRAPPC5, TRAPPC6A, TRAPPC6B, TRAPPC8,
TRAPPC9, TRAV5, TRBJ2-1, TRBJ2-2, TRBJ2-2P, TRBJ2-3, TRBJ2-4, TRBJ2-5, TRBJ2-6, TRBJ2-7, TRBV7-6, TRCR1, TRDD3, TRDMT1, TRERF1, TREX1, TRIAP1, TRIB1, TRIB3, TRIM11, TRIM13, TRIM14, TRIM15, TRIM17, TRIM2,
TRIM22, TRIM23, TRIM24, TRIM25, TRIM26, TRIM27, TRIM28, TRIM29, TRIM3, TRIM31, TRIM32, TRIM33, TRIM35, TRIM36, TRIM37, TRIM38, TRIM39, TRIM4, TRIM40, TRIM41, TRIM44, TRIM45, TRIM46, TRIM47, TRIM5,
TRIM50, TRIM52, TRIM56, TRIM59, TRIM59-IFT80, TRIM65, TRIM68, TRIM69, TRIM74, TRIM8, TRIM9, TRIO, TRIP10, TRIP11, TRIP12, TRIP13, TRIP4, TRIP6, TRIQK, TRIR, TRIT1, TRMO, TRMT1, TRMT10A, TRMT10C,
TRMT11, TRMT112, TRMT13, TRMT1L, TRMT2A, TRMT44, TRMT5, TRMT6, TRMT61A, TRMT61B, TRMU, TRNAU1AP, TRNP1, TRNT1, TROAP, TRPA1, TRPC1, TRPC4AP, TRPC7, TRPM4, TRPM7, TRPT1, TRPV2, TRUB1, TRUB2,
TSACC, TSC1, TSC2, TSC22D1, TSC22D2, TSC22D4, TSEN15, TSEN2, TSEN34, TSEN54, TSFM, TSG101, TSGA10, TSHR, TSHZ1, TSKU, TSKU-AS1, TSLIG1, TSLIG2, TSLIG3B, TSLIG3C, TSLP, TSN, TSNARE1, TSNAX,
TSNAX-DISC1, TSNAX-DT, TSNAXIP1, TSPAN1, TSPAN10, TSPAN12, TSPAN13, TSPAN14, TSPAN17, TSPAN2, TSPAN3, TSPAN31, TSPAN4, TSPAN9, TSPEAR-AS1, TSPO, TSPYL2, TSR1, TSR2, TSR3, TSSC4, TSSK3, TSSK6, TST, TSTD1,
TTBK2, TTC12, TTC12-DT, TTC13, TTC14, TTC14-DT, TTC16, TTC17, TTC19, TTC21A, TTC21B, TTC22, TTC23, TTC27, TTC28, TTC28-AS1, TTC3, TTC31, TTC32, TTC33, TTC36-AS1, TTC38, TTC39A, TTC39B, TTC39C,
TTC39C-AS1, TTC4, TTC41P, TTC5, TTC6, TTC7A, TTC8, TTC9C, TTF2, TTI1, TTI2, TTK, TTL, TTLL11, TTLL12, TTLL13, TTLL3, TTLL4, TTLL5, TTLL7, TTLL9, TTPAL, TTR, TTTY15, TTYH1,
TTYH2, TUBA1A, TUBA1B, TUBA1C, TUBA3FP, TUBA4A, TUBA4B, TUBB, TUBB2A, TUBB2B, TUBB3, TUBB4B, TUBB8, TUBD1, TUBE1, TUBG1, TUBG2, TUBGCP2, TUBGCP3, TUBGCP6, TUFM, TUFT1, TULP3, TULP4, TUSC1,
TUSC2, TUT1, TUT4, TUT7, TVP23B, TVP23C, TVP23C-CDRT4, TWF1, TWF2, TWF2-DT, TWNK, TWSG1, TWSG1-DT, TXK, TXLNA, TXLNG, TXLNGY, TXN, TXN2, TXNDC11, TXNDC12, TXNDC15, TXNDC17, TXNDC5, TXNDC9,
TXNIP, TXNL1, TXNL4A, TXNL4B, TXNRD1, TXNRD2, TXNRD3, TYK2, TYMP, TYMS, TYRO3, TYSND1, TYW1, TYW1B, TYW2, TYW3, TYW5, TZMP1, U2AF1L4, U2AF2, U2SURP, U2SURP-AS1, U47924.2, U8, UACA,
UAP1, UBA1, UBA2, UBA3, UBA5, UBA52, UBA6, UBA6-DT, UBAC1, UBAC2, UBAC2-AS1, UBALD1, UBALD2, UBAP2, UBAP2L, UBASH3B, UBB, UBC, UBE2A, UBE2B, UBE2C, UBE2D1, UBE2D2, UBE2D3, UBE2D4,
UBE2E1, UBE2E2, UBE2E2-DT, UBE2E3, UBE2F, UBE2F-SCLY, UBE2G1, UBE2G2, UBE2H, UBE2I, UBE2J1, UBE2J2, UBE2K, UBE2L3, UBE2L5, UBE2L6, UBE2M, UBE2N, UBE2O, UBE2Q1, UBE2Q2, UBE2Q2P1, UBE2R2, UBE2R2-AS1, UBE2S,
UBE2V1, UBE2V1P4, UBE2V2, UBE2W, UBE2Z, UBE3A, UBE3B, UBE3C, UBE3D, UBE4A, UBE4B, UBFD1, UBIAD1, UBL5, UBL7, UBL7-DT, UBLCP1, UBN1, UBN2, UBOX5, UBP1, UBQLN1, UBQLN1-AS1, UBQLN2, UBQLN4,
UBR2, UBR3, UBR4, UBR5, UBR7, UBTD1, UBTD2, UBTF, UBXN1, UBXN11, UBXN2A, UBXN2B, UBXN4, UBXN6, UBXN7, UCA1, UCHL1-DT, UCHL3, UCHL5, UCK1, UCK2, UCKL1, UCN2, UCP2, UEVLD,
UFC1, UFD1, UFL1, UFM1, UFSP1, UFSP2, UGCG, UGDH, UGDH-AS1, UGGT1, UGGT2, UGP2, UGT2A3, UGT2B10, UGT2B4, UGT2B7, UHMK1, UHRF1, UHRF2, UICLM, UIMC1, ULBP1, ULBP2, ULBP3, ULK1,
ULK3, ULK4, UMAD1, UMPS, UNC119, UNC119B, UNC13A, UNC13B, UNC13D, UNC45A, UNC50, UNC5B, UNC5CL, UNC79, UNC80, UNC93B1, UNG, UNK, UNKL, UNKL-AS1, UPF1, UPF2, UPF3A, UPF3B, UPP1,
UPP2, UQCC1, UQCC2, UQCC3, UQCC4, UQCC5, UQCC6, UQCR10, UQCRB, UQCRC1, UQCRC2, UQCRFS1, UQCRH, UQCRQ, URAHP, URB1, URB2, URGCP, URGCP-MRPS24, URI1, URM1, UROD, UROS, USB1, USE1,
USF1, USF2, USF3, USH1G, USHBP1, USO1, USP1, USP10, USP11, USP12, USP13, USP14, USP15, USP16, USP19, USP2, USP2-AS1, USP20, USP21, USP22, USP24, USP25, USP27X, USP27X-DT, USP28,
USP3, USP3-AS1, USP30, USP31, USP32, USP33, USP34, USP34-DT, USP35, USP36, USP37, USP38, USP38-DT, USP39, USP4, USP40, USP42, USP43, USP44, USP45, USP46, USP47, USP48, USP49, USP5,
USP51, USP53, USP54, USP6NL, USP7, USP7-AS1, USP8, USP9X, USPL1, UST, UTP11, UTP14A, UTP15, UTP18, UTP23, UTP25, UTP3, UTP4, UTP6, UTRN, UTS2B, UVRAG, UVSSA, UXS1, UXT,
UXT-AS1, VAC14, VAMP1, VAMP2, VAMP3, VAMP4, VAMP8, VANGL1, VAPA, VAPB, VARS1, VARS2, VASN, VASP, VAV2, VCF1, VCL, VCP, VCPIP1, VCPKMT, VDAC1, VDAC2, VDAC3, VEGFA, VEGFB,
VEPH1, VEZF1, VEZT, VGF, VGLL3, VGLL4, VHL, VIL1, VIM, VIM-AS1, VIP, VIPAS39, VIPR1, VIRMA, VIRMA-DT, VKORC1, VKORC1L1, VLDLR, VLDLR-AS1, VMA12, VMA22, VMAC, VMP1, VN2R10P, VNN3P,
VOPP1, VPS11, VPS13A, VPS13A-AS1, VPS13B, VPS13B-DT, VPS13D, VPS16, VPS18, VPS25, VPS26A, VPS26B, VPS26C, VPS28, VPS29, VPS33A, VPS33B, VPS33B-DT, VPS35, VPS35L, VPS36, VPS37A, VPS37B, VPS37C, VPS37D,
VPS39, VPS4A, VPS4B, VPS51, VPS52, VPS53, VPS54, VPS72, VPS9D1, VRK1, VRK2, VRK3, VRTN, VSIG10, VSNL1, VSTM2L, VSX1, VTA1, VTI1A, VTI1B, VTN, VTRNA1-1, VTRNA1-2, VTRNA1-3, VWA1,
VWA5B1, VWA5B2, VWA7, VWA8, VWA8-AS1, VWC2L, VWCE, VWDE, WAC, WAPL, WAPL-DT, WARS1, WARS2, WARS2-AS1, WAS, WASF1, WASF2, WASHC2A, WASHC2C, WASHC2FP, WASHC3, WASHC4, WASHC5, WASL, WASL-DT,
WBP1, WBP2, WBP4, WDCP, WDFY1, WDFY2, WDFY3, WDFY3-AS2, WDHD1, WDPCP, WDR1, WDR11, WDR11-DT, WDR12, WDR13, WDR18, WDR19, WDR20, WDR24, WDR25, WDR26, WDR27, WDR3, WDR31, WDR35,
WDR35-DT, WDR36, WDR37, WDR38, WDR4, WDR41, WDR43, WDR44, WDR45, WDR45B, WDR46, WDR47, WDR5, WDR53, WDR54, WDR55, WDR59, WDR5B, WDR5B-DT, WDR62, WDR70, WDR73, WDR74, WDR75, WDR76,
WDR77, WDR81, WDR82, WDR83, WDR83OS, WDR87, WDR89, WDR90, WDR91, WDR93, WDSUB1, WDTC1, WEE1, WEE2-AS1, WFDC3, WFS1, WHAMM, WHR1, WHRN, WHSC1L2P, WIPF2, WIPI1, WIPI2, WIZ, WNK1,
WNK2, WNK4, WNT10A, WNT2B, WNT7A, WNT7B, WRAP53, WRAP73, WRN, WRNIP1, WSB1, WSB2, WT1, WTAP, WTAPP1, WTIP, WWC2, WWC2-AS2, WWC3, WWOX, WWP1-AS1, WWP2, WWTR1, WWTR1-AS1, XAB2,
XBP1, XDH, XIAP, XKR9, XNDC1N, XPC, XPNPEP1, XPNPEP3, XPO1, XPO4, XPO5, XPO6, XPO7, XPOT, XPOTP1, XPR1, XRCC1, XRCC2, XRCC3, XRCC4, XRCC5, XRCC6, XRN2, XRRA1, XTBD1,
XXYLT1, XXYLT1-AS2, XYLB, YAE1, YAF2, YAP1, YAP1-DT, YARS1, YARS2, YBEY, YBX1, YBX2, YBX3, YDJC, YEATS2, YES1, YIF1A, YIF1B, YIPF1, YIPF2, YIPF3, YIPF4, YIPF5, YIPF6, YIPF7,
YJU2, YJU2B, YKT6, YLPM1, YME1L1, YOD1, YPEL1, YPEL2, YPEL3, YPEL3-DT, YPEL5, YRDC, YTHDC1, YTHDF1, YTHDF2, YTHDF3, YWHAB, YWHAE, YWHAG, YWHAH, YWHAH-AS1, YWHAQ, YWHAZ, YY1, YY1AP1,
Y_RNA, Z82244.2, Z93241.1, Z93930.2, Z93930.3, Z95114.4, Z97653.1, Z98752.4, Z99572.1, Z99774.1, ZAP70, ZAR1L, ZBBX, ZBED1, ZBED11, ZBED3, ZBED3-AS1, ZBED4, ZBED5, ZBED5-AS1, ZBED6, ZBED8, ZBED8L, ZBP1, ZBTB1,
ZBTB10, ZBTB11-AS1, ZBTB12, ZBTB14, ZBTB18, ZBTB2, ZBTB20, ZBTB21, ZBTB22, ZBTB24, ZBTB25, ZBTB26, ZBTB34, ZBTB35, ZBTB37, ZBTB38, ZBTB39, ZBTB4, ZBTB40, ZBTB41, ZBTB42, ZBTB43, ZBTB44, ZBTB44-DT, ZBTB45,
ZBTB47, ZBTB49, ZBTB5, ZBTB7A, ZBTB8A, ZBTB9, ZC2HC1A, ZC2HC1C, ZC3H10, ZC3H11A, ZC3H12A, ZC3H12C, ZC3H12D, ZC3H14, ZC3H15, ZC3H18, ZC3H4, ZC3H6, ZC3H7A, ZC3H7B, ZC3H8, ZC3HAV1, ZC3HAV1L, ZC3HC1, ZCCHC10,
ZCCHC14, ZCCHC17, ZCCHC18, ZCCHC2, ZCCHC24, ZCCHC4, ZCCHC7, ZCCHC8, ZCCHC9, ZCRB1, ZCWPW1, ZCWPW2, ZDBF2, ZDHHC1, ZDHHC12, ZDHHC14, ZDHHC16, ZDHHC17, ZDHHC18, ZDHHC2, ZDHHC21, ZDHHC23, ZDHHC24, ZDHHC3, ZDHHC4,
ZDHHC5, ZDHHC6, ZDHHC7, ZDHHC8, ZDHHC8BP, ZDHHC9, ZEB1, ZEB1-AS1, ZEB2, ZEB2-AS1, ZER1, ZFAND1, ZFAND2A, ZFAND2A-DT, ZFAND2B, ZFAND3, ZFAND3-DT, ZFAND4, ZFAND5, ZFAND6, ZFAS1, ZFAT, ZFC3H1, ZFHX2, ZFHX3,
ZFP1, ZFP2, ZFP28, ZFP28-DT, ZFP30, ZFP36, ZFP36L1, ZFP36L2, ZFP41, ZFP62, ZFP64, ZFP69, ZFP69B, ZFP82, ZFP90, ZFP91, ZFPL1, ZFPM1, ZFR, ZFTRAF1, ZFX, ZFX-AS1, ZFYVE1, ZFYVE16, ZFYVE19,
ZFYVE21, ZFYVE26, ZFYVE27, ZFYVE28, ZFYVE9, ZG16B, ZGRF1, ZHX1, ZHX1-C8orf76, ZHX2, ZIM2-AS1, ZKSCAN1, ZKSCAN2, ZKSCAN3, ZKSCAN5, ZKSCAN7, ZKSCAN8, ZMAT1, ZMAT2, ZMAT5, ZMIZ1, ZMIZ1-AS1, ZMIZ2, ZMPSTE24, ZMYM1,
ZMYM3, ZMYM4, ZMYM4-AS1, ZMYM5, ZMYM6, ZMYND11, ZMYND12, ZMYND19, ZMYND8, ZNF10, ZNF100, ZNF101, ZNF106, ZNF114, ZNF12, ZNF121, ZNF133, ZNF134, ZNF136, ZNF14, ZNF140, ZNF142, ZNF143, ZNF143-AS1, ZNF146,
ZNF148, ZNF16, ZNF165, ZNF169, ZNF174, ZNF175, ZNF18, ZNF180, ZNF181, ZNF182, ZNF184, ZNF189, ZNF19, ZNF195, ZNF20, ZNF200, ZNF202, ZNF205, ZNF207, ZNF211, ZNF212, ZNF213, ZNF213-AS1, ZNF214, ZNF217,
ZNF219, ZNF22-AS1, ZNF221, ZNF222, ZNF223, ZNF226, ZNF227, ZNF23, ZNF232, ZNF232-AS1, ZNF233, ZNF235, ZNF236, ZNF236-DT, ZNF239, ZNF24, ZNF248, ZNF25, ZNF25-DT, ZNF250, ZNF251, ZNF252P, ZNF252P-AS1, ZNF253, ZNF254,
ZNF256, ZNF26, ZNF260, ZNF263, ZNF264, ZNF266, ZNF267, ZNF268, ZNF271P, ZNF274, ZNF276, ZNF277, ZNF28, ZNF280C, ZNF280D, ZNF281, ZNF282, ZNF283, ZNF284, ZNF285, ZNF286A, ZNF286B, ZNF292, ZNF295-AS1, ZNF3,
ZNF30, ZNF304, ZNF311, ZNF316, ZNF317, ZNF318, ZNF319, ZNF32, ZNF321P, ZNF322, ZNF324, ZNF324B, ZNF326, ZNF329, ZNF333, ZNF334, ZNF335, ZNF337, ZNF337-AS1, ZNF341-AS1, ZNF343, ZNF345, ZNF350, ZNF354A, ZNF354B,
ZNF354C, ZNF362, ZNF367, ZNF382, ZNF383, ZNF384, ZNF385A, ZNF385C, ZNF385D-AS1, ZNF391, ZNF394, ZNF395, ZNF397, ZNF398, ZNF407, ZNF407-AS1, ZNF408, ZNF41, ZNF410, ZNF416, ZNF417, ZNF419, ZNF420, ZNF426, ZNF426-DT,
ZNF430, ZNF431, ZNF432, ZNF433, ZNF433-AS1, ZNF436, ZNF436-AS1, ZNF438, ZNF44, ZNF440, ZNF441, ZNF443, ZNF445, ZNF446, ZNF449, ZNF45, ZNF451, ZNF460, ZNF460-AS1, ZNF461, ZNF468, ZNF473, ZNF48, ZNF480, ZNF484,
ZNF485, ZNF487, ZNF488, ZNF490, ZNF491, ZNF493, ZNF496, ZNF497, ZNF500, ZNF501, ZNF503, ZNF503-AS2, ZNF507, ZNF510, ZNF511, ZNF511-PRAP1, ZNF512, ZNF512B, ZNF514, ZNF516, ZNF516-AS1, ZNF517, ZNF518A, ZNF519, ZNF521,
ZNF524, ZNF525, ZNF526, ZNF527, ZNF528, ZNF528-AS1, ZNF529, ZNF529-AS1, ZNF530, ZNF532, ZNF540, ZNF543, ZNF544, ZNF548, ZNF549, ZNF550, ZNF551, ZNF554, ZNF555, ZNF556, ZNF557, ZNF558, ZNF559, ZNF559-ZNF177, ZNF561,
ZNF561-AS1, ZNF562, ZNF563, ZNF564, ZNF565, ZNF566, ZNF566-AS1, ZNF567, ZNF569, ZNF57, ZNF570, ZNF571, ZNF572, ZNF573, ZNF574, ZNF575, ZNF576, ZNF579, ZNF580, ZNF581, ZNF583, ZNF584, ZNF585A, ZNF585B, ZNF587,
ZNF587B, ZNF589, ZNF592, ZNF593, ZNF594, ZNF594-DT, ZNF596, ZNF597, ZNF598, ZNF600, ZNF605, ZNF606, ZNF606-AS1, ZNF607, ZNF608, ZNF609, ZNF611, ZNF614, ZNF616, ZNF619, ZNF620, ZNF621, ZNF622, ZNF623, ZNF625,
ZNF627, ZNF628, ZNF629, ZNF630, ZNF638, ZNF639, ZNF641, ZNF644, ZNF646, ZNF649, ZNF652, ZNF652-AS1, ZNF653, ZNF654, ZNF655, ZNF658, ZNF664, ZNF667, ZNF667-AS1, ZNF668, ZNF669, ZNF670-ZNF695, ZNF672, ZNF674, ZNF674-AS1,
ZNF675, ZNF678, ZNF680, ZNF684, ZNF687, ZNF687-AS1, ZNF688, ZNF689, ZNF69, ZNF692, ZNF692-DT, ZNF695, ZNF696, ZNF697, ZNF699, ZNF7, ZNF70, ZNF700, ZNF701, ZNF703, ZNF705A, ZNF706, ZNF71, ZNF710, ZNF714,
ZNF721, ZNF736, ZNF737, ZNF74, ZNF740, ZNF746, ZNF747, ZNF747-DT, ZNF749, ZNF75A, ZNF75D, ZNF76, ZNF761, ZNF764, ZNF765, ZNF766, ZNF767P, ZNF768, ZNF77, ZNF770, ZNF771, ZNF772, ZNF774, ZNF775, ZNF778,
ZNF778-DT, ZNF780A, ZNF780B, ZNF781, ZNF782, ZNF783, ZNF784, ZNF786, ZNF787, ZNF789, ZNF790, ZNF791, ZNF792, ZNF799, ZNF8, ZNF8-DT, ZNF8-ERVK3-1, ZNF800, ZNF805, ZNF808, ZNF813, ZNF816, ZNF816-ZNF321P, ZNF821, ZNF823,
ZNF827, ZNF83, ZNF833P, ZNF836, ZNF837, ZNF839, ZNF84, ZNF84-DT, ZNF841, ZNF843, ZNF844, ZNF850, ZNF850-DT, ZNF852, ZNF853, ZNF860, ZNF862, ZNF865, ZNF875, ZNF878, ZNF879, ZNF891, ZNF892, ZNF91, ZNF92,
ZNFX1, ZNG1B, ZNG1E, ZNG1F, ZNHIT1, ZNHIT2, ZNHIT3, ZNHIT6, ZNRD2, ZNRF1, ZNRF2, ZNRF3, ZNRF3-AS1, ZPLD1, ZPR1, ZRANB2, ZRANB2-DT, ZRANB3, ZRSR2, ZSCAN10, ZSCAN12, ZSCAN16, ZSCAN16-AS1, ZSCAN25, ZSCAN26,
ZSCAN29, ZSCAN30, ZSCAN31, ZSCAN32, ZSCAN5A, ZSCAN5A-AS1, ZSCAN9, ZSWIM3, ZSWIM4, ZSWIM6, ZSWIM7, ZSWIM8, ZSWIM9, ZWILCH, ZXDC, ZYG11A, ZYG11B, ZYX, ZZEF1, ZZZ3
